Organism: Rattus norvegicus
Source: miEAA, miRBase Seed family mature

microRNAs (1):
rno-miR-509-5p

microRNA set: ACUCCAG
